Cell type: Mesenchymal cell, Undefined, Glioblastoma
Species: Homo sapiens
Database: CellMarker 2.0
Cell Ontology: CL:0008019
Papers: miR-140 targeting CTSB signaling suppresses the mesenchymal transition and enhances temozolomide cytotoxicity in glioblastoma multiforme. Pharmacological research 2019 (PMID 31398406)
Tissue: Undefined
Condition: Glioblastoma

Marker genes (2):
- vimentin: experiment (PMID 31398406)
- N-cadherin: experiment (PMID 31398406)
